# PMC10322841-41598 2023 38117 MOESM7 ESM.pdf-9-FGR FGR

Organism: Homo sapiens
Source: Enrichr library Rummagene kinases
Set type: gene sets mined from supplementary tables of open-access papers
Resource: https://rummagene.com/

Genes (46):
FXYD6, FMO2, FIBIN, FHL5, FHL1, FLAD1, FKBPL, FIGNL1, GFOD1, FLT4, FOXF2, GADD45B, GABARAPL3, GAS6, FKBP3, FXYD6P3, GALNT7, GCNT3, FYN, GAB4, FOXO1, FUT2, FUT8, GEMIN6, GABARAPL1,
MRM2, GFRA1, GATA2, GHR, GAPDH, FZD4, GALNT6, GDF10, GAB2, FRMD4B, FILIP1, FOXM1, GALNT18, FUT2BP, GALNT14, FOXF1, FRMD5, FXYD1, FRY, GGCT, FRMD3

Study: PMC10322841
